Organism: Homo sapiens
Source: miEAA, miRPathDB GO Biological process mature

microRNAs (2):
- hsa-miR-4789-3p
- hsa-miR-628-5p

microRNA set: immune response-inhibiting cell surface receptor signaling pathway
